mesenchymal-epithelial cell signaling involved in prostate gland development (GO:0060739)
Mus musculus, miEAA, GO Annotations indirect mature

microRNAs (2):
mmu-miR-425-5p mmu-miR-758-3p
